Vsx2 (visual system homeobox 2) (part 2 of 2)
Mus musculus, UniBind robust binding sites

Method: ChIP-seq peaks with a well-placed motif match, within 1000 bases of a transcription start site; from most of the collection's experiments

Genes with a site, most supported first, continued:
Ankrd68, Psd4, Gm13415, Ehmt1, Zmynd19, Gm53031, Brd3, Barhl1, Rapgef1, Dync2i2, ENSMUSG00000098794, 9330198N18Rik, Ciz1, C230014O12Rik, Phf19, ENSMUSG00000083533, Ggta1, ENSMUSG00000085141, Or1j11, Gm13439, Pdcl, Zbtb6, Gm27197, Mbd5, Epc2,
Gm22298, Tanc1, ENSMUSG00000088340, Psmd14, Ifih1, Scn2a, Csrnp3, B3galt1, ENSMUSG00000088365, ENSMUSG00000109667, Phospho2, Cfap210, Gm13625, Myo3b, ENSMUSG00000086699, Mettl8, Dcaf17, Dlx1, Dlx1as, ENSMUSG00000064263, ENSMUSG00000084794, ENSMUSG00000085439, ENSMUSG00000086231, Chrna1os, ENSMUSG00000086044,
ENSMUSG00000082152, ENSMUSG00000086813, Ttn, Cwc22, Cerkl, ENSMUSG00000080979, Gm13678, ENSMUSG00000081980, Ypel4, Gm20734, Olfr1060-ps1, Or5t17, Or5be3, ENSMUSG00000082028, Or5i1, Or4c105, Celf1, Slc39a13, Pacsin3, Arhgap1, Zfp408, ENSMUSG00000075036, Prdm11, Tspan18, Gm13889,
Alkbh3, Gm22313, Caprin1, Cd59b, Wt1, Rpl10-ps1, Gm29053, BB218582, Kif18a, Lgr4, Gm13930, Or4f14, Or4f14b, Or4f6, Or4f61, Arhgap11a, Eif2ak4, Knl1, Cdan1, Ubr1, Hypk, Serinc4, ENSMUSG00000087767, Ctdspl2, Mageb3,
Duox2, Secisbp2l, ENSMUSG00000074846, Gpat2, Kcnip3, Acoxl, Ttl, ENSMUSG00000087151, Gm25703, Pdyn, Stk35, Cenpb, Cdc25b, Lamr1-ps1, Slc23a2, Tmem230, Shld1, Tasp1, Gm22310, ENSMUSG00000085127, Gm26165, Gm11688, Slc24a3, 4933406D12Rik, Nkx2-4,
ENSMUSG00000099304, Sstr4, Gzf1, Vsx1, Defb20, H13, Plagl2, 1700003F12Rik, Necab3, Raly, Ahcy, ENSMUSG00000109877, Acss2, ENSMUSG00000085317, Phf20, Aar2, ENSMUSG00000074629, Rpn2, Mroh8, Manbal, ENSMUSG00000087445, Blcap, Platr27, Gm26003, Snhg17,
Gm14202, Zhx3, Emilin3, ENSMUSG00000087536, ENSMUSG00000096635, Gm14254, Tox2, Hnf4aos, Stk4, Kcns1, Ctsa, Neurl2, Pltp, Elmo2, Gm11465, Zmynd8, Gm23201, ENSMUSG00000077698, Rnf114, Pard6b, Gm52960, Sall4, ENSMUSG00000086348, Gm14258, AY702102,
Dok5, Aurka, Cstf1, ENSMUSG00000093160, Pmepa1, Pmepa1os, ENSMUSG00000099106, Gnas, Gm20721, ENSMUSG00000082641, Slco4a1, Tcfl5, Gid8, Gmeb2, Lime1, ENSMUSG00000077829, Hnf4g, 1110015O18Rik, Pkia, C230057A21Rik, Tpd52, Fabp5, Impa1, Chmp4c, Snx16,
Mir124a-2, Mir124-2hg, Nceh1, Rpl22l1, ENSMUSG00000085702, Gm37024, Mynn, Lrriq4, Gm2979, Skil, Mfn1, Fxr1, Gm43077, ENSMUSG00000098254, ENSMUSG00000105153, Gm43203, Anxa5, 1810062G17Rik, Mir7009, Rps23-ps1, Rpl31-ps15, Gm26404, Gm42752, 2400006E01Rik, Gm37533,
Pcdh18, Elf2, Gm37646, Gm38160, Gm37229, ENSMUSG00000065926, Supt20, Smad9, Mab21l1, Gm6394, Rnf13, Gm42511, Selenot, Erich6, Gm24382, Mbnl1, Slc33a1, Gm37131, Schip1, Kpna4, ENSMUSG00000077487, Rapgef2, Etfdh, 4930579G24Rik, Tmem144,
Asic5, Rbm46, Mettl25b, Gm19439, Gpatch4, Rhbg, Pmf1, Gm37584, Rab13, Rps27, Gatad2b, Chtop, S100a14, S100a3, Lce3c, ENSMUSG00000106242, ENSMUSG00000057829, ENSMUSG00000076037, Rorc, Tdrkh, ENSMUSG00000097515, Gm42463, Mrpl9, Oaz3, Pogz,
Psmd4, Gm22301, Vps72, Gabpb2, Gm16740, Cdc42se1, Mllt11, Mindy1, Cers2, ENSMUSG00000093424, Ensa, Mir7014, Gm26361, Plekho1, Gm42743, H3c13, Gm20628, H2bc18, ENSMUSG00000095701, Gm43534, Txnip, Polr3gl, Pdzk1, Cd160, Bcl9,
Prkab2, Gm42819, Gm42938, Vangl1, ENSMUSG00000089916, Nr1h5, Gm27024, ENSMUSG00000054379, Gm43259, Magi3, Gm43581, ENSMUSG00000089999, Ppm1j, Rbm15, Gm23336, Tmem167b, Gm17954, Gpr88, Cdc14a, Frrs1, Snx7, A530020G20Rik, Gm43158, Bcar3, ENSMUSG00000087743,
Synpo2, Tram1l1, Gm43327, C230031I18Rik, Neurog2, Fam241a, Egf, Pla2g12a, Sec24b, Cyp2u1, ENSMUSG00000097761, ENSMUSG00000106130, Cxxc4, Gm43088, Gm16559, Adh6a, Adh5, 4930425O10Rik, Pdlim5, Pkn2, 9530052C20Rik, Gm43445, Lmo4, ENSMUSG00000064960, Gm43408,
Adgrl2, Dnajb4, Fubp1, Gm43858, Gm43859, Zzz3, Gm42710, Acadm, Srsf11, Lrrc7, Wls, Lyn, Chchd7, Gm11797, Gdf6, Gm11835, Fsbp, Gm37985, Triqk, Runx1t1, Slc26a7, Gm11837, Nbn, ENSMUSG00000092795, Gm24978,
Ttpa, Gm22817, Pnisr, Coq3, Fbxl4, Epha7, Gm11915, Casp8ap2, Ube2j1, 4933421O10Rik, Gm11935, Cnr1, Cga, Platr9, Il11ra1, Ccdc107, Or13c7c, Clta, ENSMUSG00000086211, 5730488B01Rik, Zcchc7, 1700055D18Rik, Polr1e, Tmod1, Anks6,
Nr4a3, Gm23746, Gm22042, C630028M04Rik, Tal2, ENSMUSG00000087614, ENSMUSG00000081504, Ptpn3, ENSMUSG00000085654, Rpsa-ps11, Fkbp15, Whrn, Gm11217, Cdk5rap2, Ptprd, Cer1, Frem1, Ccdc171, Gm12419, Rraga, Slc24a2, ENSMUSG00000081876, Caap1, ENSMUSG00000052767, ENSMUSG00000085710,
I0C0044D17Rik, Usp1, ENSMUSG00000070891, ENSMUSG00000087332, 0610043K17Rik, Gm12797, Pde4b, Mier1, Dnai4, Plpp3, Zfyve9, Btf3l4, Txndc12, Dmrta2, ENSMUSG00000085256, Elavl4, Agbl4, Cyp4b1-ps1, Tmem275, Rad54l, ENSMUSG00000028700, Tspan1, P3r3urf, Gm49337, Gm25137,
Tesk2, ENSMUSG00000095676, Dmap1, Gm23382, Rimkla, Nfyc, Gm12890, Gm12885, Gm12889, Trit1, Gm12926, Rhbdl2, Lsm10, Azin2, Gm15906, Nhsl3, Bsdc1, Tmem234, Eif3i, Ccdc28b, Nkain1, Mecr, Epb41, ENSMUSG00000070717, ENSMUSG00000077323,
Gm28872, Rcc1, Med18, Dnajc8, ENSMUSG00000087911, Ahdc1, Wasf2, Pigv, Cep85, Trim63, Aunip, Rsrp1, Il22ra1, Pnrc2, Luzp1, Kdm1a, Lactbl1, Pax7, 4933427I22Rik, Rcc2, Agmat, Gm13059, Pdpn, Pramel13, Vps13d,
Tnfrsf1b, Gm13223, Zfp990, Gm13222, Zfp268, ENSMUSG00000073716, Zfp981, Gm21411, Zfp989, Zfp991, ENSMUSG00000087207, Zfp988, Zfp982, Zfp985, Zfp534, Zfp984, Gm20707, Fbxo6, Ubiad1, Srm, Tardbp, Gm13203, Dffa, ENSMUSG00000084807, Slc2a7,
Eno1, Rere, Park7, A430005L14Rik, Ttc34, Cdk11b, Gm16023, Atad3a, Atad3aos, Gm25982, Gm37090, Gm16008, Tnfrsf18, Ttll10, Gm13648, Gm42435, Gatad1, ENSMUSG00000105864, Steap2, Abcb1a, Abcb1b, Gm5106, Elapor2, Gm15734, Phtf2,
Tmem60, Fam185a, Slc26a5, Orc5, 6030443J06Rik, ENSMUSG00000096832, ENSMUSG00000105987, Gbx1, Smarcd3, Gm20432, ENSMUSG00000105422, Dpp6, Htr5a, Rnf32, Mnx1, ENSMUSG00000107201, Slc5a6, Gtf3c2, Eif2b4, Snx17, Gm43660, Mir3473e, ENSMUSG00000088514, Gm43811, Pisd,
Gm43692, Maea, Uvssa, Nkx1-1, Cfap99, Tbc1d14, Man2b2, Gm26647, Wdr1, Gm7854, ENSMUSG00000107244, Lap3, 4930405L22Rik, ENSMUSG00000093490, C130083M11Rik, Lgi2, Gm43705, Rell1, Tlr1, N4bp2, ENSMUSG00000106978, Gm42645, ENSMUSG00000093070, Rbm47, ENSMUSG00000106136,
Txk, Kdr, Gm16054, Tmprss11g, Csn1s1, Rufy3, Slc4a4, Cxcl3, Btc, G3bp2, Shroom3, Gm22915, ENSMUSG00000107092, Cnot6l, Mrpl1, Gm9484, Antxr2, 4930522N08Rik, 5430416N02Rik, ENSMUSG00000098711, ENSMUSG00000098793, Gm42690, Plac8, Nkx6-1, ENSMUSG00000092354,
Ptpn13, Gm42620, Zfp951, ENSMUSG00000105826, Gm10359, ENSMUSG00000090558, Evi5, Gm9850, ENSMUSG00000060730, Gm15446, Fbrsl1, Gm42596, Mir701, Cryba4, ENSMUSG00000104576, Mmab, Mvk, Trpv4, ENSMUSG00000086054, Hnf1aos2, Pop5, Gm13831, Cox6a1, ENSMUSG00000107288, ENSMUSG00000094377,
ENSMUSG00000096243, Prkab1, Srrm4os, Gm42853, ENSMUSG00000098072, Gm9754, Fbxw8, Spring1, Rnft2, Gm30657, Slc8b1, Ddx54, Rita1, Oas2, Gm42917, Gm15546, Cux2, Gm15481, Gm43360, ENSMUSG00000080836, AI480526, Psmd9, Abcb9, Ddx55, Gm42498,
Rimbp2, Gm6139, Mrps17, Psph, Cct6a, Phkg1, Chchd2l2, Kctd7, Sbds, Tyw1, Gm43483, Gm42440, Gm42439, Limk1, Mlxipl, Hip1, Rhbdd2, Ssc4d, ENSMUSG00000086220, Gm43012, Gnb2, ENSMUSG00000090873, Fbxo24, Sap25, Mepce,
Lamtor4, Gpc2, Gm43720, Zfp68, Gm42815, Prkar1b, Uncx, Gm16122, Mad1l1, Lfng, Gm43703, ENSMUSG00000085540, ENSMUSG00000082308, Zfp853, Grid2ip, ENSMUSG00000075569, Usp12, ENSMUSG00000104845, Rpl21, Gm25091, Gm23202, Rasl11a, Urad, ENSMUSG00000108207, Gm15411,
Tex26, ENSMUSG00000080002, Gm42642, Gm44380, Gm20619, Tac1, Gm6578, Thsd7a, Gpr85, Ankrd7, Gm42573, Gm43629, Gm42856, Wasl, Hilpda, Garin1a, Calu, Atp6v1f, Irf5, Gm43293, Gm43154, Gm42895, Stmp1, 1700065J11Rik, Chrm2,
9330158H04Rik, Zc3hav1, Ubn2, Fmc1, Luc7l2, Rab19, Or2a55-ps1, ENSMUSG00000089061, Atp6v0e2, 1700026J14Rik, Gm5111, Gm45021, Gimap3, Osbpl3, 5730596B20Rik, Hoxa5, Chn2, Scrn1, Plekha8, Pde1c, Nt5c3, Vmn1r4, Vmn1r13, Ppm1k, Pyurf,
ENSMUSG00000093560, Gm43905, ENSMUSG00000108098, Gm43898, Gm44058, Ndnf, Gm36816, A430010J10Rik, Serbp1, Igkv4-86, Rpia, Foxi3, Gm43906, Gm44130, Gm44771, Ptcd3, Polr1a, St3gal5, ENSMUSG00000107610, Suclg1, Lrrtm1, Mrpl19, Gm17034, 2310069B03Rik, Paip2b,
Nat8f2, Gm28719, Nfu1, Arhgap25, H1f10, Gm5577, ENSMUSG00000106591, Kbtbd12, Gm44207, Vmn1r42, Vmn1r-ps32, Gm4287, Rbsn, Prickle2, Gm17797, ENSMUSG00000097462, Adamts9, Gm5313, Suclg2, Gm44065, Mitf, Gm44044, Gm24784, Thumpd3, Gm43868,
Rpusd3, Brk1, Mir7042, Ghrl, Gm43911, Tmcc1, ENSMUSG00000092625, Tmem72, Zfp637, Cacna1c, Adipor2, Gm44124, ENSMUSG00000108125, Gm44260, Gdf3, Gm5112, Clstn3, Ptpn6, P3h3, Ptms, Cops7a, ENSMUSG00000065765, Gm24175, Gm44259, 4930417O13Rik,
Ndufa9, Styk1, Gm22362, Bcl2l14, Apold1, Fam234b, Emp1, Gucy2c, Arhgdib, Dera, Lmo3, ENSMUSG00000108147, Gm5051, Plekha5, Pyroxd1, C2cd5, Bhlhe41, Sspn, Tm7sf3, Med21, Ipo8, 2610017A05Rik, Sinhcaf, Gm49058, 3300002P13Rik,
Cacng6, Gm15494, Kmt5c, Gm24537, Gm36210, Gm44983, Zfp524, Fiz1, Gm44973, ENSMUSG00000108923, Zfp444, Zscan5b, Zim1, Zfp264, Rps5, Chmp2a, Crxos, Gm45409, Zc3h4, Calm3, Hif3a, Opa3, ENSMUSG00000089636, ENSMUSG00000097266, Exoc3l2,
Trappc6a, Bloc1s3, Nectin2, Zfp180, Zfp93, Lypd11, Zfp574, Cyp2s1, Gm46015, Gm23921, ENSMUSG00000086868, Snrpa, Actmap, Prx, ENSMUSG00000087371, Ttc9b, Zfp607b, Zfp60, Zfp626, Zfp59, Gm26891, ENSMUSG00000108968, 1700028B04Rik, Hnrnpl, Map4k1,
Gm26604, Gm44632, Zfp790, Gm26920, Zfp566, Zfp260, ENSMUSG00000093495, Capns1, Tbcb, Polr2i, ENSMUSG00000109049, Hcst, Haus5, Gm21982, ENSMUSG00000086631, Kctd15, Gm12781, Chst8, Dpy19l3, Zfp507, E130304I02Rik, Zfp536, Gm37302, AI987944, Gm17102,
Zfp975, ENSMUSG00000077022, Siglecl1, Ctu1, Klk1b7-ps, 1700008O03Rik, Napsa, Izumo2, Vrk3, Zfp473, Cpt1c, Slc6a16, Ntf5, Tulp2, Bcat2, Fut2b, Cyth2, Gm45444, Ush1c, Tsg101, Dbx1, Prmt3, Nipa2, ENSMUSG00000087178, Gm44937,
ENSMUSG00000109178, Gm44741, Klf13, Mtmr10, Gm45212, Chsy1, ENSMUSG00000087834, Gm44668, Gm39027, Fam169b, ENSMUSG00000086628, Gm44889, Gm44552, Chd2, Chaserr, Gm44738, ENSMUSG00000089522, ENSMUSG00000069196, ENSMUSG00000102995, ENSMUSG00000103663, Ticrr, Zscan2, Wdr73, Rps17, ENSMUSG00000109401,
A530021J07Rik, Gm44724, Vmn2r71, Gm45793, E230029C05Rik, Gm45161, ENSMUSG00000098066, ENSMUSG00000102555, Tenm4, Nars2, C230038L03Rik, Lrrc32, Gdpd5, Ppme1, C2cd3, Gm44571, Folr1, Lrrc51, Gm45312, Rnf121, Xndc1, Xntrpc, Or51a8, ENSMUSG00000098399, Or52n20,
Or52b2, Trim3, Lmo1, Tead1, 4930543E12Rik, Gm45355, Pde3b, 4933406I18Rik, A730082K24Rik, Gm45020, Sox6, 1110004F10Rik, ENSMUSG00000087621, Syt17, Crym, Uqcrc2, ENSMUSG00000053358, ENSMUSG00000089631, Dctn5, Palb2, Tnrc6a, Slc5a11, Zkscan2, ENSMUSG00000104236, Katnip,
Gtf3c1, Ypel3, ENSMUSG00000055323, Tbx6, Aldoa, Fimp1, AI467606, Sephs2, Vkorc1, Gm44850, Zranb1, Uros, Dhx32, D7Ertd443e, Gm16201, Ifitm6, Sigirr, Eps8l2, Snora52, H19, ENSMUSG00000098816, Tssc4, Kcnq1, Tnfrsf22, ENSMUSG00000084639,
Map2k7, Gm49320, ENSMUSG00000109489, Gm45074, Efnb2, F10, Cfap97d2, Champ1, ENSMUSG00000084945, Cln8, ENSMUSG00000109625, Gm45493, Gm6689, ENSMUSG00000097042, Gpat4, ENSMUSG00000103925, Gins4, Sfrp1, Zmat4, ENSMUSG00000109237, Adam32, Plekha2, ENSMUSG00000110148, Gm45745, Gm31045,
Gm24992, Rnf170, Hook3, Gm45692, Gm45647, Zfp703, Tti2, Snord13, Nrg1, Ubxn8, ENSMUSG00000097442, Gm45469, Eri1, Lonrf1, Dlc1, Sgcz, Zdhhc2, Cnot7, B430010I23Rik, ENSMUSG00000110168, Tlr3, Gm45542, Sorbs2, Lrp2bp, Casp3,
Stox2, Cldn22, Tenm3, Gm45830, Gm45554, Hdnr, Gm45534, Galnt7, ENSMUSG00000109930, Mfap3l, Clcn3, Gm45518, ENSMUSG00000092842, ENSMUSG00000109620, Gm45249, Gm7624, ENSMUSG00000064905, Npy1r, ENSMUSG00000110533, Atp6v1b2, Lzts1, Gm25661, Zfp869, Gmip, Rfxank,
Tmem161a, Kxd1, Mvb12a, Med26, Gm45903, Gm45286, 1700011L22Rik, Mmaa, ENSMUSG00000097174, Gm45872, ENSMUSG00000109664, Noazfp, Or10k2, Tecr, 1700067K01Rik, Gm26887, Mir27a, Mir24-2, Mir23a, Gm26532, Mir3074-2, Ier2, Gm50464, Trmt1, Neto2,
Mir8109, ENSMUSG00000074178, ENSMUSG00000098534, Gm27168, Gm10637, Gm27207, Tent4b, Cyld, Gm45504, Chd9, Gm6658, Gm45363, Gm45289, Gm45290, ENSMUSG00000110216, Lpcat2, Slc6a2, ENSMUSG00000110524, Nup93, Cfap20, Gm45762, Cnot1, 4930513N10Rik, ENSMUSG00000077125, Gm45731,
Tradd, Fbxl8, Lrrc36, Slc12a4, Nfatc3, Zfp90, Tmed6, Txnl4b, Dhx38, Hydin, ENSMUSG00000097409, Ddx19a, Ddx19b, Bcar1, Nudt7, Cmip, Gm26971, Gse1, Mir7687, 1700016A09Rik, Fendrr, Gm45833, ENSMUSG00000098109, Il17c, Galns,
Dpep1, Vps9d1, Zfp276, Rab4a, Gm31718, ENSMUSG00000088580, Gm45746, Mir5618, Birc2, Birc3, Gm47035, Cep57, ENSMUSG00000077614, Mir7650, ENSMUSG00000111763, ENSMUSG00000111823, Smco4, Gm5119, Gm48726, Mbd3l2, Zfp558, Or7n1-ps1, Zfp317, Or7e178, Mrpl4,
Qtrt1, Smarca4, 1810064F22Rik, Matcap2, 4930517E14Rik, Gm31408, Ei24, Esam, ENSMUSG00000111305, Or8d4, ENSMUSG00000111504, ENSMUSG00000111726, Sc5d, D630033O11Rik, A030010E16Rik, ENSMUSG00000105072, Hyou1, ENSMUSG00000111088, Mpzl3, Gm48840, Fxyd6, Nxpe1-ps, Htr3b, Tex12, Dixdc1,
Mir34b, Mir34c, Btg4, Zc3h12c, 4930550C14Rik, Cul5, Idh3a, ENSMUSG00000110867, Hykk, Etfa, Ptpn9, ENSMUSG00000074284, ENSMUSG00000111380, ENSMUSG00000074280, ENSMUSG00000111414, Csk, 4930461G14Rik, Arih1, Pkm, ENSMUSG00000095956, ENSMUSG00000111147, B930092H01Rik, Pias1, Gm25995, Gm2553,
Smad6, Gm22571, Gm23344, ENSMUSG00000094411, Tipin, Parp16, Gm23428, Fbxl22, Rab8b, Ccnb2, Gm27152, ENSMUSG00000104432, ENSMUSG00000098915, Gm37150, Gm36936, Prtg, Gm5745, Mlip, Klhl31, Fbxo9, Cilk1, C920006O11Rik, LOC118567730, Cdc50a, ENSMUSG00000099016,
Phip, ENSMUSG00000111774, Gm27216, Gm2109, Gm48811, Ibtk, ENSMUSG00000103715, Me1, Snx14, Tmed3, Gm29139, Pls1, Zbtb38, 1600029I14Rik, Il20rb, Stag1, Cep63, Anapc13, Gm37166, Bfsp2, Ackr4, Dnajc13, Gm37563, Alas1, Gm33564,
Abhd14b, Mapkapk3, Hyal3, Naa80, ENSMUSG00000102324, Rbm6, Amt, Wdr6, Gm49209, Ip6k2, Gm23034, Setd2, Prss50, Cripto, Gm36251, Dync1li1, Cmtm7, Cmtm8, Osbpl10, Vill, Plcd1, Acvr2b, Rpsa, Gm24044, Myrip,
5830454E08Rik, Gm18101, ENSMUSG00000064397, Gm47066, ENSMUSG00000110730, Snrk, Abhd5, Tmem158, Ccr9, Slc6a20a, Gm17200, Cdk16, Elk1, Gm14541, Rhox12, Slc25a14, Rbmx, Snord61, Gm14705, Irak1, Mir718, Mir5132, ENSMUSG00000064981, Yipf6, Cysltr1,
Rpl36a, Huwe1, Tspyl2, Sms
